# bronchiectasis 1

Organism: Xenopus tropicalis
Source: Alliance of Genome Resources disease annotations
Evidence codes: IEA electronic annotation

A bronchiectasis that has material basis in mutation in the gene encoding the beta subunit of the epithelial sodium channel on chromosome 16p12.

Associated genes (2):
- cftr (cystic fibrosis transmembrane conductance regulator): implicated via orthology, IEA based on CFTR (Hsa)
- scnn1b (sodium channel, non voltage gated 1 beta subunit): implicated via orthology, IEA based on SCNN1B (Hsa)

Identifier: DOID:0080526
Synonyms: BESC1; bronchiectasis with or without elevated sweat chloride 1
Parent terms: is a autosomal dominant disease; is a bronchiectasis
